Laryngomalacia
Homo sapiens, Enrichr library DisGeNET

Set type: genes associated with a disease
Resource: https://www.disgenet.org

Genes (21):
- HYLS1 (HYLS1 centriolar and ciliogenesis associated)
- SOX9 (SRY-box transcription factor 9)
- HOXD13 (homeobox D13)
- KIF7 (kinesin family member 7)
- SCARF2 (scavenger receptor class F member 2)
- NFIX (nuclear factor I X)
- ASAH1 (N-acylsphingosine amidohydrolase 1)
- VPS13B (vacuolar protein sorting 13 homolog B)
- ATP6V1E1 (ATPase H+ transporting V1 subunit E1)
- LMNA (lamin A/C)
- RPL10 (ribosomal protein L10)
- KAT6B (lysine acetyltransferase 6B)
- AHDC1 (AT-hook DNA binding motif containing 1)
- LTBP4 (latent transforming growth factor beta binding protein 4)
- ORC6 (origin recognition complex subunit 6)
- TCTN3 (tectonic family member 3)
- AFF4 (ALF transcription elongation factor 4)
- POR (cytochrome p450 oxidoreductase)
- EP300 (EP300 lysine acetyltransferase)
- FGFR2 (fibroblast growth factor receptor 2)
- CREBBP (CREB binding lysine acetyltransferase)
